# nuclear speck

Organism: Homo sapiens
Source: Harmonizome dataset GO Cellular Component Annotations 2015
Set type: cellular component

A discrete extra-nucleolar subnuclear domain, 20-50 in number, in which splicing factors are seen to be localized by immunofluorescence microscopy. (Gene Ontology, GO_0016607)

Genes (173):
THOC1 PPIG SETD1A METTL3 LUC7L3 SMNDC1 MECOM SETD1B CSNK1A1 CLK2 POU4F2 THOC3 PLCB1 NOC3L PRPF40B CCNL1 SRY SRP54 ZNF830 TENM1 CXXC1 PNN TFIP11 POLDIP3 NSRP1
TRIM69 DDX42 EIF4ENIF1 KMT2E HIPK1 CTR9 FAM76B THOC5 PQBP1 DDX39B IFI16 PSME4 CDC5L RING1 CDK13 PRPF31 WTAP PATL1 ALYREF SAP18 SLU7 TUT1 TRIM22 PIAS2 THOC7
PRPF40A THOC2 RBM8A CWC22 DDX3X GATAD2A CBY1 SNRNP70 PRPF6 NRIP1 MAML2 AFF2 DYRK1A PPIH SPOP MAML3 EIF4A3 MAML1 LMNA WBP4 PLRG1 GATAD2B MEF2C FTO SRSF2
DGKQ PYHIN1 WAC WT1 U2AF2 PRPF8 MBD1 SRSF6 ALKBH5 PPP1CC TARDBP ZBTB16 NXF1 MEOX2 ZMIZ1 PRPF18 YLPM1 ZNF638 PRPF4 COP1 SRSF1 SPRTN SRSF10 RNF34 NONO
PIN1 TOPORS EAF2 TIMM50 ELL PNISR CCNL2 RBM27 RBM25 SUMO1 PRPF3 THAP7 DDX46 AKAP17A SF3A3 PSPC1 HIF1A RBM4 PHF5A RCHY1 ABITRAM APEX1 APBB1 ATPAF2 RREB1
NXT1 CRNKL1 RSRC1 GLI2 SON EP400 ZCCHC12 MAGOH FYTTD1 ZC3H14 SART3 RNPS1 SARNP NEK6 SRRM1 CASC3 ACIN1 SF3B1 LUC7L2 SRRM2 CDK12 PIP5K1A PPP1R8 GLIS2 ARL6IP4
CBX4 CHTOP EFTUD2 U2AF1L4 CD2BP2 RBM11 BASP1 RBM39 SRSF4 SRSF5 DUSP11 PSKH1 PRPF19 ATXN2L WBP11 THOC6 EAF1 OGG1 GLI3 TOE1 CLK3 CIRSR PIAS1

Link: http://amigo.geneontology.org/amigo/term/GO:0016607
